Organism: Nakaseomyces glabratus CBS 138
Source: Gene Ontology annotations
Aspect: molecular function
Evidence codes: IEA electronic annotation

Genes annotated directly: enables, IEA (5):
CAGL0K01331g PPH21 CAGL0M02959g CNA1 CAGL0K00935g

Further genes annotated to more specific terms (11):
CAGL0A04301g, CAGL0C01507g, CAGL0C04499g, CAGL0C05423g, CAGL0D01320g, CAGL0F03223g, CAGL0F05973g, CAGL0F06809g, CAGL0I09064g, CAGL0J03256g, CAGL0L04180g

GO term: phosphoprotein phosphatase activity
Catalysis of the reaction: a phosphoprotein + H2O = a protein + phosphate. Together with protein kinases, these enzymes control the state of phosphorylation of cellular proteins and thereby provide an important mechanism for regulating cellular activity.
Identifier: GO:0004721
Synonyms: phosphoprotein phosphohydrolase activity; protein phosphatase activity
Parent terms: is a phosphatase activity; is a catalytic activity, acting on a protein
Child terms with annotated genes: protein serine/threonine phosphatase activity (7); protein tyrosine phosphatase activity (4); protein tyrosine/serine/threonine phosphatase activity (3); MAP kinase phosphatase activity (4)
